# cell-substrate adherens junction assembly

Organism: Homo sapiens
Source: Harmonizome dataset GO Biological Process Annotations 2015
Set type: biological process

The aggregation, arrangement, and bonding together of a set of components to form a cell-substrate adherens junction. (Gene Ontology, GO_0007045)

Genes (24):
PTK2B AJUBA RCC2 LAMA5 BCL2 THY1 ARHGAP6 ARHGEF7 ACTN3 TAOK2 ACTN1 PXN TESK2 ACTN2 PDPK1 FERMT2 WHAMM DLC1 SORBS1 PTPRK TRIP6 CTTN PIP5K1A RHOD

Link: http://amigo.geneontology.org/amigo/term/GO:0007045
